# KARPAS422

Organism: Homo sapiens
Source: Harmonizome dataset DepMap CRISPR Gene Dependency
Set type: cell line
Association: gene-cell line associations by sensitivity of cell line to gene knockdown
Measurement: relative cell proliferation

Diffuse Large B-Cell Lymphoma, NOS cell line (Cancer Dependency Map)

Genes (905):
GDI1 MKNK2 PENK GALR1 OR7D2 SWAP70 AMER2 HPGD MBP NEUROG2 RASGRP1 POU2AF3 DEPDC1B FRMD6 ZNF713 SLC17A9 ILKAP ARSI STC2 PCDH7 DMBX1 UGT1A4 SEC24D RFX6 ADAM12
MTHFD1L C19orf33 KLK12 JAKMIP1 DHDH GAS7 DPEP3 POU2AF2 OR1F1 JADE2 SFRP4 SUV39H1 C1orf174 GCH1 PDZD2 SLC4A11 RABL6 RASL12 CRYBB3 ZNF70 LITAF DLG4 POU2F2 GARIN5A TEKT5
IL11 DNALI1 LAMA2 UBN1 PMFBP1 PYCR2 MLLT10 RP1 FREM3 SPACA7 PLEKHG6 SLC8A2 KCNH6 SERPINA6 GGT7 SLCO2A1 C19orf38 BCOR MYH14 RASD2 TNP2 RSPH1 FNDC3A SIGLEC8 ITM2C
DUSP15 SERPINA5 PAX4 ITSN2 NT5E FBLN1 TBC1D17 ACOT7 SLC52A2 IL36R KCNA7 KLK5 ZBED2 ZFAT RAB40C CAPN5 PLA2G3 PANX1 GAPDHS MEF2B NRIP2 XK C11orf86 FOXO4 DOCK2
EFNA4 GSAP PSD4 CLEC16A RASSF4 CCDC81 PLOD3 CAPN3 ZNF619 CD33 PRKCG CLDN10 C9orf43 CRB2 SPI1 TK1 CXCR1 UNC93A PCGF3 ARID1B MMP19 TF AP1S1 KCNJ14 FHOD3
FBXO16 SDF4 PTS TBX1 MBD2 PRR23A CLCN6 SHMT2 PPP6R2 STX8 ATP6V1B1 CCBE1 ELAC1 TXNDC8 SLC17A7 CCDC60 KCNJ4 CEACAM21 NOS3 ROBO1 SLC26A1 STK25 PKNOX2 MTHFR GPR87
PDLIM2 TMCO4 NDUFV3 NEU2 SEMA3G ATP8B3 OR8U1 HECTD2 DUSP13B CIITA EPS15L1 OR4D11 RHBDL1 AIFM2 GNG2 CDKN1A NCKIPSD BRWD1 PNMA8A MYH13 ZNF425 SLC13A4 PCK1 C5AR1 PPM1F
HABP4 CD19 NOTO LINGO3 LY6G6C FASTKD2 MMP28 PAX5 HTRA1 MYL3 ZNF628 VWA5B2 NRP2 USP22 LRRC43 ZNF668 GPR88 MCOLN2 LVRN BRINP1 RUFY2 EPHA8 ITPKA EBF1 CDH24
ARFGAP2 ADGRF3 DIPK1C LBP WNT16 SLC6A13 ZNF17 MYOM3 SPATA25 DNAH10 SLC18A3 NPFFR1 NOX4 ABHD1 ZXDB NFAM1 DAAM1 PRSS53 CHRNA9 PRDX6 SLC23A3 NRP1 PKIG SPMAP2 ING5
MOGS MRGPRF ENPEP SPPL2C COL15A1 DHX57 VRK3 ANKRD29 IFNW1 KIAA0319L PLCD1 SH3GL1 JPH4 CLSTN3 TMEM266 MC2R PLD3 SLC52A1 RPL3L C11orf24 H1-8 SFRP2 GPR157 PLA2G2F IKZF3
ZNF683 JSRP1 CAP2 ANXA11 GPR19 ARID3B IRF8 NPW EPS8L3 OR10V1 GPR107 CKMT2 RGS5 SNAI3 CALD1 SMYD5 TCEANC ARHGAP33 USP51 DHX32 WFIKKN2 LONRF2 GRIK3 NKX6-1 CYP17A1
BFSP2 XCR1 DGLUCY ESPNL TNNC1 CHRNB3 MAML3 PRTG RAB33A TUBB3 RAB11FIP5 AHSG SLC5A6 CNGA4 SIRT5 GABRG1 EZH2 ADAMTS14 NCKAP1L SPIRE2 ARHGAP23 PSMA8 ICMT MS4A10 AEBP1
CCDC14 ARHGEF10L CHSY3 IL12B PPP1R16A ZP3 NOX1 KRT85 TRABD2A SNX9 POU2AF1 ARMCX6 VIPR1 MFAP5 NXPH1 NEURL1B OSR2 ZNF541 H1-10 SERPING1 DACT2 SIGLEC7 OCLN MIP LRAT
PLOD2 CALHM2 BDH2 GMCL1 FZD7 NUDT11 GNB1 OR8H1 FBXO36 PYY S100P CIMAP3 UBL7 R3HDML KCNC4 IGSF6 GNAZ CSTA POFUT3 STON2 ULBP3 SIGLEC1 DENND4B TMEM169 BCL6
GPRC6A FBP2 ZNF462 TNC ALDH18A1 ZAP70 PRDM11 EXPH5 ELAVL3 FRZB MYPN NAIF1 APOE SLC25A22 ADRA2C ULBP2 FOXN4 RSPO2 AKR1C2 HHATL PNLDC1 CACNA1C SCRN3 GCSAM SYCN
LHX6 FHDC1 SP3 MGARP PTGR3 CFB KIAA0319 PITPNA IGF2 ADRB2 AMFR FHL3 BICRA XKR7 SDR42E1 KLHL36 LRRTM2 KRT4 LTB4R2 P2RY2 GANC LYPD5 SNN CORO6 BET1L
MAP6D1 MTMR1 PHC1 SEL1L RNF215 RSPO4 SEZ6L PI4K2B CCNI2 RALGAPB SGPP2 FOXI1 HSPG2 CLDN18 STUM PPM1J SCNN1D EIF2D NUDT1 FER1L6 FIMP1 SLC39A13 HPD UPK3A S1PR2
AVP SLC66A2 IFRD2 TUBA8 NCOA3 FRMD8 HTR1A RGS12 EFHC1 HIVEP3 LAMTOR1 AIF1L ST6GAL2 RAB4A EEF1AKMT2 GTSE1 NKX2-8 ZNF470 DNMBP PRG3 LIME1 HDC AZIN1 TCEA1 TTC7A
LRFN4 YIPF3 IL37 MEIS2 SUGCT MTMR12 GIGYF1 TEX2 EVA1C RDH14 TTC36 HOXC11 RSRC1 TRAK1 GLS CD164 ST8SIA4 MYO1G ASTL ATP2B1 ZNF160 TRAF3IP2 PBX2 WDR37 PIK3CD
METTL5 BHLHE22 FBN2 SGCG IHH FAM219A LRP12 ZNF689 MUS81 TPRG1L AKAP3 CALCB RCC2 PRRT3 MMP16 TMEM230 PXDC1 PITPNM3 KCNAB2 MBNL1 DNAJC30 TXLNB SPRY1 CPT1A NCMAP
ACOD1 MMP7 FCGRT DOCK8 HES4 ODC1 IGSF22 GPA33 MYH11 CHST5 S100A2 SLC2A13 HP1BP3 ZNRD2 ERAP1 SCRN2 PYGM HAGHL KEL GARRE1 PKHD1 DNAJB14 AHCYL2 SLC29A2 ZNF524
LOXL3 ADNP BRMS1L PHLDA3 NFE2L1 OAF ARHGAP1 PKLR SMARCD1 MORF4L1 CCNT1 MTF1 DIAPH1 ADD3 MOK KLHL30 H2BW2 KCNB1 FDFT1 GPR180 NOL3 SLC8A3 TYRO3 SLC16A1 MYO18A
SAMD12 SPR ZDHHC20 CRAT ACOT6 EXOC6 PYDC1 CYP1A2 OAZ1 TSSK1B STRN4 SYT5 MCF2L2 SRSF12 NPAP1 DISP1 SPACA9 KCNA3 CBY1 SOX30 SLC6A1 SHB PLLP AFAP1L1 PRSS36
STXBP2 DAXX AKIP1 RFX5 EVI5L SLC25A10 TGDS TAFA3 SLC2A6 NOXA1 FBXO2 KIRREL1 AP3B2 DOT1L ASPHD2 ANKRD65 PIGC MLNR CSTB MCCD1 ARSJ TTLL1 SLCO4A1 ALAS1 TXLNG
BLZF1 ACOXL STT3B ITGB2 ESM1 MTR YWHAB CHRAC1 MED15 GSX2 JTB TSPYL1 STK36 THRA MRPL2 PPP4R4 GAL TDRD12 TMBIM6 FAM199X MRGPRG APOA5 SIAE CNTNAP3B TBX6
SCTR CLK3 PLA2G4B PSMB9 LCP1 QDPR C20orf96 MCFD2 NPM2 KLF11 TGM6 SERPINA7 ANKFY1 GJD2 PRR30 PLAU PCDH12 HR ALAD ATPSCKMT HPDL STAC2 ELOVL5 DGCR2 SPTAN1
FTCD SLC5A10 HLCS HIF1AN RIMS2 LPAR5 GSG1L RASGRP2 RGS10 FER GABRP SPIDR PTPRS STK11 TMEM201 SNX12 KRT72 EPHX1 FOXO3 HDAC6 TMEM147 VAV1 CDC42EP2 CCDC116 KCNG4
SEMA3C SPAG4 METTL27 PRSS38 RAPGEF6 VPS39 ZNF488 RNF112 CD37 HKDC1 EXOC2 PAPPA2 ST8SIA3 GPR37 CHCHD3 KCND1 TEX26 XKR4 FGB CELSR3 PLEKHG5 TSHR SCARB2 TOM1 CERCAM
HIP1 MAP3K6 ASL SGMS1 CBX6 SNX31 GNPDA1 ZNF707 PIM2 CEP295NL CACNB3 ARF6 SLC22A7 GDPD3 TMPRSS3 TRMT2A GCLC AP1S3 ZNF212 ZNF736 USF3 CHCHD10 EIF3L ADGRG4 CTSF
C1QTNF4 SLC8B1 ZRANB2 PAXX CSRP3 HBZ YPEL3 KCNC3 HSPBAP1 TADA1 CFAP119 HLA-F PLA2G4F OR4C15 ENTPD6 PTAR1 MCCC2 PSCA CIMAP1D WNT3 CFAP263 PLPP4 LSR IGFL2 TMEM163
RRP36 AFF2 LZTR1 CUTA PRRX1 ATP2A1 TAP1 TSNAXIP1 NR1H4 SPG7 NNAT SLC4A5 SORCS2 ARHGEF1 CFI ARHGEF33 TMEM134 FHIP1A FGF11 LRTM1 SIX1 APC2 RHOBTB3 PIP MUC6
PASD1 OR6P1 TCEAL4 ITGA6 PTMS CFAP65 CLDN6 GCK TM9SF4 HOXD9 CUL4A KRTAP10-8 SCAF1 MBLAC1 PSG3 CPNE5 SYT1 PSMB8 SHE FNBP1 FGF21 CSRNP1 NPHS2 SLC8A1 ZNF101
PDXK VPS26A MCU YWHAG PIKFYVE C10orf105 SLC7A10 KHDC3L SHISA4 USP44 DCAF8L2 THNSL2 PCLAF SNX7 PI4KB NMNAT1 PABPN1L KMT5B CILP SOWAHB CEMP1 MEN1 BSPRY HNRNPA3 PDCL
RAB32 SERPINA11 CEPT1 SPPL2A TBX18 CLBA1 CATSPERB ELFN1 VTI1B RET CDC14B LECT2 PPID LAT BHLHA15 UCP1 D2HGDH CDS2 MT1G CTF1 CACNG1 DCD AP4E1 SLC25A18 KRT33A
CALN1 SLC25A45 EED RCVRN TDRD10 MIB2 MDGA2 OMA1 PDE7B BRCC3 ATXN2L CA6 HDIP1 CABIN1 BMP7 RND2 TLE2 PLPP7 INPP1 TMPRSS9 RICTOR NPC1L1 FBXL18 LPAR3 FLNC
OR5M9 CALML5 HEATR3 CHST3 KRT5 RNF40 TNFRSF25 TADA2B HDAC7 PRAMEF4 PDGFRB PLXNB3 DLX6 BCL2L10 GAA DBF4B TESK1 GATD1 SLC25A42 VASH2 KCNS3 CARM1 OR52N1 HAGH OR2G3
TBL1XR1 PIK3CB MRPS30 FAM111B MMGT1

Link: https://depmap.org/portal/cell_line/ACH-000315
